# arginine metabolic process

Organism: Sus scrofa
Source: Gene Ontology annotations
Aspect: biological process
Evidence codes: IBA biological aspect of ancestor; IEA electronic annotation

The chemical reactions and pathways involving arginine, 2-amino-5-(carbamimidamido)pentanoic acid.

Genes annotated directly (5):
- ASL (argininosuccinate lyase): involved in, IEA
- ARG2 (arginase 2): involved in, IEA; IBA
- ARG1 (arginase 1): involved in, IEA; IBA
- DDAH1 (dimethylarginine dimethylaminohydrolase 1): involved in, IBA
- FH (fumarate hydratase): involved in, IEA

Further genes annotated to more specific terms (8):
- OAT (ornithine aminotransferase)
- A0A287ACB9
- NOS3 (nitric oxide synthase 3)
- ASS1 (argininosuccinate synthase 1)
- OTC (ornithine transcarbamylase)
- NOS1 (nitric oxide synthase 1)
- NOS2 (nitric oxide synthase 2)
- NAGS (N-acetylglutamate synthase)

Identifier: GO:0006525
Synonyms: arginine metabolism
Parent terms: is a amino acid metabolic process; is a carboxylic acid metabolic process
Child terms with annotated genes: L-arginine biosynthetic process (4); L-arginine catabolic process (6)
